Organism: Homo sapiens
Source: ChEA3, ReMap ChIP-seq library
Content: genes near the strongest ChIP-seq peaks of the factor, merged over experiments

Putative targets (1453):
MT-TS1, MT-TD, MT-CO2, MT-TK, MT-ATP8, MT-ATP6, MT-CO1, MT-TY, MT-TC, MT-TN, MT-TA, MT-TW, MT-CO3, MT-TG, MT-ND3, MT-ND2, MT-TM, MT-TQ, MT-TI, MT-TR, MT-ND4L, MT-ND4, MT-ND1, MT-TL1, MIDN,
MT-TH, MT-TS2, MT-TL2, MT-ND5, MT-RNR2, MT-TV, MT-RNR1, MT-TF, CIRBP, ATP5F1D, MT-ND6, KCNH2, MT-TE, MT-CYB, NOS3, MT-TT, ACTB, MT-TP, PIEZO1, CIRBP-AS1, CBARP, SSBP4, LENEP, FLAD1, NEAT1,
TLCD1, NEK8, ZBTB7B, LINC01977, MIR4258, FAM174C, CKS1B, SNORD4B, SHC1, SNORD42A, MIR612, SNORD4A, CXXC5-AS1, MALAT1, LRRC25, SNORD42B, CDT1, CXXC5, RPL23A, ISYNA1, RAB34, R3HDM4, KISS1R, MIR6088, TRAF4,
CBX4, AGPAT1, RNF5, NAB2, MIR6833, PIP5KL1, CDC37, ST6GALNAC4, MIR4638, TRIM41, NEMP1, CLDN9, MIR3188, JUND, REXO1, CLCN6, AGER, CBX8, MIR6721, GP1BB, TNFRSF12A, CLDN6, LINC02354, ATG9B, PDE4A,
HDAC7, MTHFR, MIR3189, CCDC85B, DPM2, HES1, BHLHE40-AS1, FIBP, ARID3A, KLF16, THOC6, ARHGDIA, TRIM7, FOSL1, HCFC1R1, BHLHE40, TBX1, H2AX, CCDC9, FOSB, ST6GALNAC6, PYGO2, ABCB8, PBX2, BORCS6,
C2CD2L, GATA2-AS1, FKBP2, GATA2, EGFL8, CCDC116, LTBP4, IRF2BP1, YDJC, ABCA7, ICAM5, NR2F6, CCDC106, PROCA1, KDM6B, SERPINH1, IQCN, APRT, SERTAD1, RNU6-9, CNN2, VEGFB, SDF2L1, PIM1, BEST1,
MIR5188, MED16, PRDX5, TRMT112, SNORD96A, P4HB, EML2, UBC, JUNB, TMEM107, SNORD95, ICAM4, TRIP10, GPR108, PPP1R14B, DNAJC4, MIR5684, RN7SL215P, MIR6791, CUTA, EML2-AS1, SYNGAP1, LINC01962, ZNF581, SEMA4C,
BBC3, ZNF580, FSCN1, PTPN7, LAPTM5, SNORD118, DBP, U2AF2, RNU6-2, RN7SL836P, TMEM259, ERCC1, MIR330, GPSM3, TMEM88, MIR5189, DPAGT1, TRPT1, MIR4420, NUDT22, ASIC3, PHF1, GREP1, HRC, ASIC4,
ZFPM1, TMC6, DDIT4, DDIT4-AS1, HMBS, RNU6-927P, HOXC-AS2, CTSW, NPB, CYB5D1, SERTAD3, TMC8, PRDX2, ZFTRAF1, KIFC2, FAM78A, PER1, C3, HOXC9, MIR4530, ALYREF, ANAPC11, VAMP2, PLCB3, HOXC-AS1,
ZFP36, FASTK, RNF187, TNRC18, OCEL1, GDF15, AURKB, SLC4A2, MIR4692, TRIB3, RACK1, PLEKHG2, RNU6-1243P, FTH1, JSRP1, TMUB1, OAZ1, IL40, PCYT2, FOXA3, CDK5, RHOF, EFNA2, SEPTIN5, MIR1181,
LINC01089, ARAP1, TECR, SETD1B, FOXH1, MIR4761, CA11, STARD10, GIPC1, ESRRA, MIR3190, TRPM4, MIR23A, SAMD1, MIR27A, MIR6816, SYMPK, ALDH16A1, PIH1D1, SYT5, ZNF784, C19orf67, PPM1N, AGAP3, RANBP1,
PPP1R16A, MIR24-2, MIR196A2, WBP2, TRMT2A, SYNGR3, SLC6A6, RNASEH2A, LSM4, EPHB4, PPT2-EGFL8, ZFP36L2, MIR301B, PPFIA3, ALDOA, C19orf73, CCDC88B, APOC1, PPT2, RNF26, MCAM, HOXC6, SLC12A9, MIR130B, EGR1,
LINC01126, PRRT1, HSP90AB1, NANOS3, ZGLP1, MIR1199, ZNF628, RASIP1, ARL8A, DNAAF3, MISP3, MIR7155, TNNI3, ZNF865, GFER, NOXO1, NACC1, C1QTNF5, TRMT1, IZUMO1, EFEMP2, PRX, PBXIP1, LINC00963, RGL2,
MILIP, MAFG, ERF, RNA5SP124, PPP4C, SCYL1, GSK3A, APOE, RAB3IL1, IER2, STX10, GIPR, TUSC2, HMGA1, FIZ1, SIRT7, F2RL3, TAPBP, PKMYT1, SCRT1, C11orf68, DGAT1, TLE2, ZNF524, DRAP1,
RASSF1-AS1, HYAL2, TUBB4B, GALK1, HOXC8, TRAPPC14, CATSPERZ, ARVCF, MIR4658, TANGO2, ANKRD39, MIR661, LYL1, SLC17A7, MIR6883, MKNK2, PUSL1, ANKRD23, ICAM1, PALM3, MIR6834, WDR46, ACAP3, HEXIM1, SLC12A9-AS1,
SEPTIN1, PFDN6, TRIP6, MIR4647, RMI2, GMPPA, FUT1, SLC26A1, FLNC-AS1, ATP6V1F, FGF21, DLGAP1-AS2, MIR6835, LIN7B, MIR6875, FDX2, NAT14, MIR6727, RPL18, HNRNPF, UNC13D, HOXB-AS2, CIMIP2A, ZBTB22, CYB561,
SPHK2, LINC01993, RASSF1, PEAK3, INAFM1, ZMYND10-AS1, TONSL, UPK2, MIR6873, SNORA77B, MFRP, RTN2, HOXC-AS3, SPACDR, LAMTOR4, NELFB, SLC35B2, BCL9L, TBL3, STPG3-AS1, THAP7-AS1, MIR639, MGAT1, THAP7, TNNT1,
PLEC, DNAJB1, STPG3, HOXC10, MATN1, NFIC, PCOLCE-AS1, PLEKHA4, GAL3ST4, LINC00324, PPP1R15A, FLOT2, ISOC2, SH2B3, FGFRL1, PLPP7, PFN1, FLT3LG, RN7SL750P, DHRS13, PTGER1, CLIC1, DDIT3, PRRT2, MBD6,
RNF151, MIR1909, HOXB-AS3, ENO3, MSH5, TLCD3B, MIR4666A, MSH5-SAPCD1, MIR223, NAPSA, MAZ, EPHA2, SNORA78, MIR642A, SNHG9, RPS2, MIR6726, H4C8, PDLIM7, LRP1, SLC10A3, ADAMTSL4, UBL4A, MAPKAPK3, MIR616,
CREB3L1, MIR10A, HOXB4, PCOLCE, MOSPD3, P2RX6, CISH, ZNF358, ZDHHC8, LINC02489, SOCS1, ATP2A3, SNORA64, MIR4492, SLC34A3, AK1, LINC00656, ARHGEF19-AS1, FTL, SNORA10, MIR6848, C1orf167, EPN1, PAGR1, ARHGAP45,
SSC5D, LINC00880, AGTRAP, SRXN1, BICDL2, GRIN3B, BABAM1, NFE2, PYCR1, COPZ1, MIR4257, SLC29A1, H1-2, PTP4A3, ATP8B3, EEF2, IDUA, H2AC4, SNORD3J, DGKQ, H3C2, ISG15, HES4, DLGAP1-AS1, MIR4736,
RN7SL513P, CIC, ETFB, FADS3, SNORD37, RN7SL697P, MAMSTR, ZNF526, TSC22D4, HYAL1, MBLAC1, E2F1, SACK1E, RNF224, FRMD8, DEDD2, HOXB2, H2BC26, MATN1-AS1, SHKBP1, DDAH2, DAXX, SRRT, NDUFB10, SH3BGRL3,
H2AC25, NCOR2, EFNA3, HMGN4, VASP, H3C3, GPR137, MIR5004, INTS11, CPTP, IRF2BP2, H2BC3, MFSD12, RN7SL688P, ZNF48, STUB1, CYSRT1, NUP62, IL4I1, NECAB3, DBN1, SESN2, BAX, MIR4738, H3C4,
ATF5, RHBDL1, TLE5, MCOLN1, PGPEP1, CSRNP1, HMG20B, UNK, TXNIP, TBX6, H2AC7, DRAXIN, ZMYND10, JMJD8, PLCD3, MAD2L2, H2BC7, LAGE3, MIR142, HOXB-AS1, HOXC4, MIR6756, CLDND2, ARHGEF19, FAM89A,
MIR4751, AP4M1, VEGFA, PPP1R27, RPL3L, MCM7, ZNF771, GPT, KCNC3, PPP1R13L, MBOAT7, TSEN34, MIR4505, DDA1, NFKBIE, POLR1G, HINFP, TAF6, ABHD8, ACBD4, B3GALT4, ZNF213-AS1, PRCC, BCR, CNPY4,
NRSN2-AS1, MVP, H4C2, FMNL1, FAM110D, MYADML2, EPB41, KIAA0513, HOXB5, UBTF, RNF208, BEST2, H3-3B, EFNA4, MIR7111, STK40, MLLT6, C19orf25, ODAD1, RHOT2, BCOR, NQO2, LINC01011, SLC25A45, ZNF627,
SELENON, SWSAP1, BAHCC1, MIR106B, LINC01975, H4C5, MIR93, MIR25, ELOF1, MYPOP, TSPOAP1, ZNF579, EMP3, NYAP1, SLC33A2, MTFR1L, KCNK4, SMIM29, ATG16L2, TUBA1B, PLPPR2, PRKACA, CDKN1C, MIR6782, MIR4740,
RTBDN, ATP6V0B, NHSL3, B4GALT2, RBCK1, ZNF598, TMC4, MCRIP1, TOR4A, FERMT3, ZFP36L1, MRPL12, NPW, TONSL-AS1, ESYT1, MYMX, MIR4726, LZTR1, MAST1, ZC3H10, RPL10A, GLI1, MIR126, PRSS16, MIR3128,
HOXB3, HOXB6, NRSN2, BTBD2, BAD, CYC1, WDR24, GIPC3, COPS6, TBC1D17, AIF1L, H4C4, HEXIM2, RPS16, FKRP, SH2D3A, NKG7, MIR4672, DCST2, DCST1, MIR671, PNKP, STRN4, MIR4734, AKT1S1,
SUPT5H, LINC00677, TRAPPC3, TNFAIP2, BTG2, PLP2, SDC3, SLC25A10, BTG2-DT, USE1, CISD3, MAP7D1, ACTL10, ARPC5L, PERM1, RPL35, HDGF, RPL41, PHF23, RNU7-21P, FBXL19, GPC2, FBXL19-AS1, GRIN2D, PDE4C,
HOXB8, MIR6758, ZMIZ1-AS1, CFL1, RAB3A, LINGO3, MIR4750, ZMIZ1, BSG, STAG3, PAQR4, CYB561D2, GSDMD, TFR2, DVL2, STAT6, SLC35E1, RRAD, MIR4321, DAPK3, SLC52A2, TAS1R3, NPRL2, HSPG2, NR1H2,
TOMM40, TMEM134, HES7, CBFA2T3, EGFL7, GABARAP, PEX11G, NDUFS8, MDC1, KIFC1, RNA5SP440, SH2D3C, TUBB, RNU6-471P, ZNF213, CATSPERQ, EEF1A1, MIR6893, GDPD5, ATXN7L3, SLC16A5, CAPZB, ZMYND8, WDR18, SNORD88B,
ARF1, HYAL3, LY6G6C, NAA80, MED29, C1orf232, PKN1, SNORD88A, EIF1, PAF1, ZNF764, ZP3, TMCC2, DPH2, VPS52, LINC01094, RPS18, FBXL18, TSPOAP1-AS1, ID3, MIR22HG, SLC16A3, ALOXE3, MRPL24, AMH,
DNAJB8, SCRT2, ZNF747, INHBE, MIR7113, TMEM250, KDELR1, AGRN, LINC01556, PGP, MROH6, SLC25A11, SPAG7, MIR6794, WDR81, TEAD3, KIF22, TRIM52, LINC02139, CHPF2, RN7SL219P, TUBB2A, PPP1R18, BRICD5, TRIM52-AS1,
PPP1R35, MIR3620, PDIK1L, ADAM15, MNT, PCGF1, UFSP1, MIR4691, RNF167, LBX2, LBX2-AS1, GPAA1, YPEL3, MAF1, DCST1-AS1, CDH16, C10orf105, SCARB1, STARD3, MYL11, SNORD88C, CIAO2B, TMEM105, CES2, NTMT1,
IER3-AS1, ZNF593, B4GALT3, FLOT1, DLL4, PPOX, ZNF385A, PRKD2, ABHD17A, MPIG6B, FADS2, RNF130, MAP2K7, TMEM258, HOOK2, RHOG, MRPL34, FEN1, FLNC, MIR611, MAP3K6, MYL6B, IER3, TNNC2, SNX21,
MAPKAPK2, APC2, SLC25A25-AS1, NRM, MPV17L2, RN7SL466P, RN7SL835P, SLC2A1-DT, CUEDC2, FBXO6, MAP3K14-AS1, MIR1207, ZNF3, RNA5SP478, LINC01970, SLC2A1, RING1, AHDC1, MIR219A1, MIR6787, MDC1-AS1, POLR2E, GPR84, HNRNPA1, CCDC24,
VPS11, MIR181C, LRCH4, CBX5, TBC1D10B, MIR146B, MIR6847, LINC00847, GNG8, PRR36, C19orf48P, H2BC8, MIR181D, TXNRD2, RNY4P36, MIR6864, GAB2, CORO1B, REEP6, PCSK4, H2AC8, TBC1D14, H4C1, MIR22, SPACA4,
ANKLE1, ACP5, TMEM151B, RPS6KA1, PCBP1-AS1, PKM, HEIH, EXOSC4, UNC5B-AS1, MIR6865, EPOR, MXRA7, MAGIX, PPP1R9B, NUAK2, HPCAL1, CTDSP2, CEBPB, KHK, PTP4A2, NUTF2, LRRC8E, DNASE2, USHBP1, FOXO3,
WDR90, COMT, VAV1, TAGLN2, RNA5SP463, HSD17B8, LINC02038, RPL13A, PTPRH, RECQL4, CEBPB-AS1, TCAP, SLC25A39, GPR152, GRK2, CABP4, LRRC14, LY6G6D, NOP53, DHDH, DDR1, HNRNPL, SMARCD2, CENPT, ZNF768,
KREMEN2, PPIL2, C20orf144, SNORA70, LMBR1L, FBXL6, FBXO24, MIR324, RNF223, ACP4, ATP6V0C, DDR1-DT, FBXL16, MEF2D, PNPLA6, SACK1A, ELP5, WDR38, ZNF688, RAD23A, EPAS1, JMJD6, TRIM47, METTL23, HOTAIR,
LY6G6E, TCIRG1, MRPL14, PSD, TMEM205, MIR6786, ANO8, GZMM, RPS9, CCDC142, VPS9D1-AS1, GTPBP3, CLIP1, GPX4, ACVRL1, ZNF276, EMILIN1, DCTN2, WDR97, LINC02525, TTC31, TMEM63B, TLX2, SEMA4A, NAPRT,
THAP11, PTOV1-AS2, NDUFS2, H3C1, RAB3D, CTDNEP1, HOXB9, PLEKHN1, ANXA2R, RPS19BP1, CLCF1, C1orf35, SLC67A1, VPS9D1, ATF4, MYL6, BACC1, H2BC6, SHARPIN, MIR4688, RNASEK-C17orf49, RNASEK, MDK, CCDC57, MIR1306,
ALOX12-AS1, SLC35F6, CENPA, CDK9, ENO1-AS1, SH3GLB2, KCNQ1DN, FCRLB, MYRF, ZDHHC7, TMEM277P, MIR3960, ADAMTS4, MIR3618, DNAJB8-AS1, ARMC7, TULP2, ENO1, DLG4, SMIM1, RARA, COXFA4L2, GAPDH, PTGIR, RNU6-850P,
PLEKHH3, EIF5A, EHD1, PTPRCAP, MIR1908, GADD45GIP1, MUS81, TPGS1, MIR6808, RNU6-950P, KLF9, MIR7846, TNFRSF1B, USP21, USP48, PTGES2, CD63, PTGES2-DT, TM7SF2, FXR2, BTBD19, SHBG, RALGDS, KCNN1, LY6G6F,
TFAP4, RARA-AS1, HSD17B14, ANKRD13B, NR1D1, LINC01629, SCAMP3, SLC7A4, CCDC8, MIR6728, ARHGAP9, PIDD1, RPLP2, OR1F1, PRICKLE3, RNU6-560P, FBXO2, C10orf95-AS1, MIR5093, SREBF1, MLST8, PRPSAP1, ISG20L2, PHLDA3, CD22,
DYNLT4, H1-0, RN7SL371P, FBXO44, PSAP, RNU6-487P, GCHFR, CDC34, SNORD32A, FKBPL, PNPLA2, RN7SL353P, NUCB1, NDUFV1-DT, METTL25B, E4F1, NDUFV1, SAXO5, SERPINB6, SCNN1D, SNORA52, RN7SKP175, OST4, LTA, TENT5B,
AIP, MIR195, MARS1, TMEM198, SUPT4H1, ZNHIT2, C10orf95, CCDC159, STAT5A, RMDN3, IL27RA, VPS25, C5AR1, FBXL15, ENTREP3, MIR497, VSIG10L, SSBP3, CBX2, METTL27, TGFBR3L, CD151, EEF1G, CHPF, MIR6515,
RN7SL473P, MIR6124, NOTUM, RPS21, PCBP1, KIF5A, FCN3, FAAP20, CRACR2B, HOXB-AS4, PHF19, C19orf81, FIS1, SAMD14, AP2S1, ASH2L, CD7, ABHD16A, TLCD2, MIR4640, SNORD33, ZC3H3, MIR649, DGKZ, EZR,
CD52, GIT1, IER5, SCD, ORAI3, LINC01971, CTF1, TAFAZZIN, PNMT, TYRO3, KLHL17, MIGA2, GNB2, HOXC11, FAM3A, GPS2, GRINA, EXOC3L4, NRARP, SERPINE1, BAHD1, DDX39A, GASAL1, DRC10, TPCN1,
RNU7-1, RXRB, VSIR, GCAT, ACADVL, SLC3A2, SNHG1, SNORD34, UBXN11, LINC01273, RPS6KA4, SNAPC2, AP1S1, C12orf57, LINC00885, IFRD2, DNASE1L1, ATF6B, ZDHHC19, SNORD25, KLF1, TNF, MIR4732, RCL1, LAMA5,
CLDN15, MRPL4, SLC51A, MIR4749, RPS6KB2-AS1, NTRAS, MIR144, TOR2A, SNORD26, C9orf50, LAMB3, SLC39A7, RN7SKP239, DLL3, POLD4, CALR, PTPN6, SNORD27, MIR451A, GBA1, CMBL, H2BC5, NOC2L, SNORD35A, ACHE,
RN7SL811P, CASKIN1, ADAMTS14, RN7SL356P, SNORD28, RCSD1, GFY, MRPL49, MIR497HG, GRN, SAPCD1, VAMP5, RN7SL471P, SPACA6-AS1, FAU, SPACA6, TIGD3, MIR125A, ACTL6B, MIR1182, MIRLET7E, MIR99B, DOK3, SH2D6, EZR-AS1,
MRPL55, SNORD30, TNFRSF14, CAPG, SPATA2L, MIR4646, LAPTM4B, MSRB1, PLK3, NACC2, PTH2, RNU7-107P, RN7SL600P, RN7SL823P, BCL7C, FIBCD1, DUSP12, MIR6738, RAP1GAP, MIR6747, SNORD22, LINC01132, PA2G4, STAR, DHX16,
SIX5, STIM1, PRUNE1, MINDY1, QPRT, SYTL1, EEIG1, RPS15, LTBP3, RAVER1, SELENOV, NAIF1, SLC25A25, VPS28, LMNA, MIR185, SHISA7, MIR6746, H1-4, RNY4P10, VKORC1, MPG, LINC01992, CDKN2D, MIR192,
DVL1, H1-1, LINC01004, RNU7-38P, LINC01816, FALEC, MICOS13, KMT2E, CDCA3, USP5, TBCD, KMT2E-AS1, DAND5, CCDC188, RAMP2-AS1, ONECUT3, RNU6-988P, LMTK3, SAP25, HCG15, ALDH3B1, RHBDF1, WNK4, DM1-AS, SPN,
MIR194-2, SAPCD1-AS1, CTXN1, MIR762, C6orf47, PTOV1-AS1, RLN3, AMDHD2, ZCWPW1, METRN, MAN2A2, LSM10, SETD1A, POLR3GL, MIR4653, HSD11B1L, MAP1LC3B2, ANKRD34A, CSNK2B, ARMC5, ENTPD8, MIR4687, TNFRSF14-AS1, G6PC3, MEPCE,
CACNB1, QPCTL, SYNGR2, IFI30, CCND3, MEX3A, SNRPD2, CNTNAP1, PDE8A, RDH5, E2F2, YBX2, TAF8, TMEM129, SOCS3, LINC03040, H3C6, TACC3, UNC5B, PTOV1, C1QL4, CSNK1D, LENG1, GPANK1, RN7SL2,
LINC00881, SLC67A1-AS, HCN3

Transcription factor: GFI1B (growth factor independent 1B transcriptional repressor)
